# Eye-ciliary body

Organism: Homo sapiens
Source: Harmonizome dataset Tabula Sapiens Gene-Cell Associations
Set type: cell type
Association: gene-cell type associations by differential expression of gene across cell types
Measurement: gene expression by RNA-seq

ciliary body from eye associated with UBERON_0001775 (Tabula Sapiens)

Genes (100):
- TAC4 (tachykinin precursor 4)
- CBLN2 (cerebellin 2 precursor)
- CNTNAP4 (contactin associated protein family member 4)
- CHN1 (chimerin 1)
- NPAS4 (neuronal PAS domain protein 4)
- ATP2A1 (ATPase sarcoplasmic/endoplasmic reticulum Ca2+ transporting 1)
- PLCB4 (phospholipase C beta 4)
- PRUNE2 (prune homolog 2 with BCH domain)
- CHRM3 (cholinergic receptor muscarinic 3)
- KCNH5 (potassium voltage-gated channel subfamily H member 5)
- KALRN (kalirin RhoGEF kinase)
- PITX2 (paired like homeodomain 2)
- GRIN3A (glutamate ionotropic receptor NMDA type subunit 3A)
- PCP4 (Purkinje cell protein 4)
- GLIS1 (GLIS family zinc finger 1)
- MYH11 (myosin heavy chain 11)
- SCX (scleraxis bHLH transcription factor)
- PPP1R12B (protein phosphatase 1 regulatory subunit 12B)
- DOK6 (docking protein 6)
- ZNF556 (zinc finger protein 556)
- TTN (titin)
- SOSTDC1 (sclerostin domain containing 1)
- NECAB1 (N-terminal EF-hand calcium binding protein 1)
- ENO3 (enolase 3)
- DGKI (diacylglycerol kinase iota)
- TPM1 (tropomyosin 1)
- SYNPO2 (synaptopodin 2)
- SYNM (synemin)
- PEBP4 (phosphatidylethanolamine binding protein 4)
- HACD1 (3-hydroxyacyl-CoA dehydratase 1)
- MYOM1 (myomesin 1)
- SYNPO2L (synaptopodin 2 like)
- KLHL23 (kelch like family member 23)
- DACT3 (dishevelled binding antagonist of beta catenin 3)
- NREP (neuronal regeneration related protein)
- OBSCN (obscurin, cytoskeletal calmodulin and titin-interacting RhoGEF)
- ITGB1BP2 (integrin subunit beta 1 binding protein 2)
- PGAM2 (phosphoglycerate mutase 2)
- EEF1A2 (eukaryotic translation elongation factor 1 alpha 2)
- PYGM (glycogen phosphorylase, muscle associated)
- AMY2B (amylase alpha 2B)
- ASB2 (ankyrin repeat and SOCS box containing 2)
- PTP4A3 (protein tyrosine phosphatase 4A3)
- TMEM38A (transmembrane protein 38A)
- PTGES3L (prostaglandin E synthase 3 like)
- POPDC1 (popeye domain cAMP effector 1)
- MGARP (mitochondria localized glutamic acid rich protein)
- FBN2 (fibrillin 2)
- CSTB (cystatin B)
- ATP1B2 (ATPase Na+/K+ transporting subunit beta 2)
- SLC25A4 (solute carrier family 25 member 4)
- RAB11FIP3 (RAB11 family interacting protein 3)
- ACTN2 (actinin alpha 2)
- GATM (glycine amidinotransferase)
- ATP2A2 (ATPase sarcoplasmic/endoplasmic reticulum Ca2+ transporting 2)
- CRYAB (crystallin alpha B)
- FILIP1 (filamin A interacting protein 1)
- LDB3 (LIM domain binding 3)
- DIO2 (iodothyronine deiodinase 2)
- ROM1 (retinal outer segment membrane protein 1)
- BAMBI (BMP and activin membrane bound inhibitor)
- FLNC (filamin C)
- PKIA (cAMP-dependent protein kinase inhibitor alpha)
- NEBL (nebulette)
- SFTA2 (surfactant associated 2)
- AK4 (adenylate kinase 4)
- LAPTM4B (lysosomal protein transmembrane 4 beta)
- HSPB7 (heat shock protein family B (small) member 7)
- NPNT (nephronectin)
- ACP5 (acid phosphatase 5, tartrate resistant)
- ITGA8 (integrin subunit alpha 8)
- GSTM3 (glutathione S-transferase mu 3)
- ABRA (actin binding Rho activating protein)
- PFKP (phosphofructokinase, platelet)
- ALPK3 (alpha kinase 3)
- EMC10 (ER membrane protein complex subunit 10)
- CACNB2 (calcium voltage-gated channel auxiliary subunit beta 2)
- SCUBE3 (signal peptide, CUB domain and EGF like domain containing 3)
- AKR1B1 (aldo-keto reductase family 1 member B)
- MYLK (myosin light chain kinase)
- ALDH1B1 (aldehyde dehydrogenase 1 family member B1)
- RBM24 (RNA binding motif protein 24)
- PHYHIPL (phytanoyl-CoA 2-hydroxylase interacting protein like)
- SAMD11 (sterile alpha motif domain containing 11)
- CMBL (carboxymethylenebutenolidase homolog)
- SLC16A4 (solute carrier family 16 member 4)
- LPCAT1 (lysophosphatidylcholine acyltransferase 1)
- RBPMS2 (RNA binding protein, mRNA processing factor 2)
- BHMT2 (betaine--homocysteine S-methyltransferase 2)
- LRRK2 (leucine rich repeat kinase 2)
- SNTA1 (syntrophin alpha 1)
- PEG10 (paternally expressed 10)
- CRYL1 (crystallin lambda 1)
- CAND2 (cullin associated and neddylation dissociated 2 (putative))
- PLN (phospholamban)
- RND2 (Rho family GTPase 2)
- TRPM3 (transient receptor potential cation channel subfamily M member 3)
- C1QTNF4 (C1q and TNF related 4)
- NKX3-1 (NK3 homeobox 1)
- RYR2 (ryanodine receptor 2)
